# skin development (GO:0043588)

Organism: Homo sapiens
Source: miEAA, GO Annotations indirect mature

microRNAs (398):
hsa-miR-190a-3p, hsa-miR-4517, hsa-miR-3914, hsa-miR-7156-3p, hsa-miR-6760-5p, hsa-miR-297, hsa-miR-32-5p, hsa-miR-4505, hsa-miR-6814-5p, hsa-miR-6758-5p, hsa-miR-7-2-3p, hsa-miR-548o-5p, hsa-miR-874-5p, hsa-miR-4695-5p, hsa-miR-19a-3p, hsa-miR-4675, hsa-miR-5787, hsa-miR-16-5p, hsa-miR-4660, hsa-miR-6778-5p, hsa-miR-30c-1-3p, hsa-miR-6085, hsa-miR-100-3p, hsa-miR-2467-3p, hsa-miR-4462,
hsa-miR-149-3p, hsa-miR-216a-3p, hsa-miR-3689a-3p, hsa-miR-4690-3p, hsa-miR-193b-3p, hsa-miR-4784, hsa-miR-1255b-5p, hsa-miR-300, hsa-miR-7-1-3p, hsa-miR-665, hsa-miR-6791-5p, hsa-miR-1184, hsa-miR-548ae-5p, hsa-miR-7162-3p, hsa-miR-8485, hsa-miR-3689c, hsa-miR-548j-5p, hsa-miR-1255a, hsa-miR-4644, hsa-miR-7113-5p, hsa-miR-920, hsa-let-7c-5p, hsa-miR-203a-5p, hsa-miR-200b-3p, hsa-miR-3137,
hsa-miR-940, hsa-miR-5008-5p, hsa-miR-451a, hsa-let-7i-5p, hsa-miR-3619-3p, hsa-miR-335-5p, hsa-miR-887-5p, hsa-miR-204-5p, hsa-miR-4441, hsa-miR-6799-5p, hsa-miR-5703, hsa-miR-3620-3p, hsa-miR-1231, hsa-miR-7847-3p, hsa-miR-221-3p, hsa-miR-99a-5p, hsa-miR-6847-5p, hsa-miR-133a-3p, hsa-miR-4724-5p, hsa-miR-548bb-5p, hsa-miR-548ad-5p, hsa-miR-544a, hsa-miR-4496, hsa-miR-6867-5p, hsa-let-7a-5p,
hsa-miR-5582-5p, hsa-miR-20a-5p, hsa-miR-4433a-3p, hsa-miR-511-3p, hsa-miR-520d-5p, hsa-miR-567, hsa-miR-1273h-5p, hsa-miR-21-5p, hsa-miR-6807-5p, hsa-miR-3065-5p, hsa-miR-5001-5p, hsa-miR-1299, hsa-miR-2392, hsa-miR-3529-3p, hsa-miR-504-5p, hsa-miR-548b-5p, hsa-miR-4666a-3p, hsa-miR-4728-5p, hsa-miR-29a-5p, hsa-miR-450a-1-3p, hsa-miR-4270, hsa-miR-192-5p, hsa-miR-4492, hsa-miR-4278, hsa-miR-130b-5p,
hsa-miR-6749-3p, hsa-miR-6892-3p, hsa-miR-6880-5p, hsa-miR-6870-5p, hsa-miR-4753-3p, hsa-miR-486-3p, hsa-let-7b-3p, hsa-miR-484, hsa-let-7a-3p, hsa-miR-1909-3p, hsa-miR-3934-5p, hsa-miR-6790-5p, hsa-miR-595, hsa-miR-543, hsa-miR-136-3p, hsa-miR-363-5p, hsa-miR-4747-5p, hsa-miR-155-5p, hsa-miR-6744-5p, hsa-miR-5189-5p, hsa-miR-26b-5p, hsa-miR-429, hsa-miR-764, hsa-miR-6856-5p, hsa-miR-4704-3p,
hsa-miR-203b-3p, hsa-miR-1287-5p, hsa-miR-148b-3p, hsa-miR-1234-3p, hsa-miR-5011-5p, hsa-let-7g-5p, hsa-miR-559, hsa-miR-6785-5p, hsa-miR-4251, hsa-miR-8065, hsa-miR-4716-3p, hsa-miR-5583-3p, hsa-miR-647, hsa-miR-514a-3p, hsa-miR-6820-5p, hsa-miR-516a-3p, hsa-miR-6743-5p, hsa-miR-129-5p, hsa-miR-92a-3p, hsa-miR-4658, hsa-miR-6779-5p, hsa-miR-30b-3p, hsa-miR-4694-3p, hsa-miR-1233-5p, hsa-miR-4796-3p,
hsa-miR-6777-3p, hsa-miR-7160-5p, hsa-miR-4533, hsa-miR-766-5p, hsa-miR-767-5p, hsa-miR-1587, hsa-miR-4434, hsa-miR-514b-3p, hsa-miR-548c-5p, hsa-miR-6128, hsa-miR-516b-3p, hsa-miR-3682-3p, hsa-miR-642a-5p, hsa-miR-6513-5p, hsa-miR-1180-5p, hsa-miR-2114-5p, hsa-miR-3924, hsa-miR-3609, hsa-miR-6893-5p, hsa-miR-143-3p, hsa-miR-222-3p, hsa-miR-6745, hsa-miR-3681-3p, hsa-miR-2909, hsa-miR-5699-5p,
hsa-miR-323a-5p, hsa-miR-548i, hsa-miR-29b-3p, hsa-miR-888-3p, hsa-miR-455-3p, hsa-miR-5688, hsa-miR-4524a-3p, hsa-miR-5192, hsa-miR-1277-5p, hsa-miR-548ab, hsa-miR-548w, hsa-miR-3911, hsa-miR-6780a-5p, hsa-miR-548ar-5p, hsa-miR-3665, hsa-miR-6747-5p, hsa-miR-4668-5p, hsa-miR-324-5p, hsa-miR-485-5p, hsa-miR-7107-5p, hsa-miR-3620-5p, hsa-miR-4723-5p, hsa-miR-4292, hsa-miR-1260a, hsa-miR-4776-5p,
hsa-miR-200c-3p, hsa-miR-6817-3p, hsa-miR-711, hsa-miR-199a-5p, hsa-miR-3978, hsa-miR-1207-5p, hsa-miR-6754-5p, hsa-miR-5091, hsa-miR-378a-3p, hsa-miR-8084, hsa-miR-5698, hsa-miR-6894-5p, hsa-miR-548h-5p, hsa-miR-4300, hsa-miR-4306, hsa-miR-3605-5p, hsa-miR-4486, hsa-miR-6829-5p, hsa-miR-4539, hsa-miR-4691-5p, hsa-let-7d-5p, hsa-miR-7111-5p, hsa-miR-3150b-3p, hsa-miR-6789-5p, hsa-miR-5047,
hsa-miR-4652-3p, hsa-miR-27a-5p, hsa-miR-6825-5p, hsa-miR-6792-3p, hsa-miR-29b-1-5p, hsa-miR-9-5p, hsa-miR-3667-3p, hsa-miR-101-3p, hsa-miR-548aq-5p, hsa-miR-5093, hsa-miR-6836-5p, hsa-miR-4266, hsa-miR-7114-3p, hsa-miR-186-5p, hsa-miR-495-3p, hsa-miR-1285-3p, hsa-miR-548y, hsa-miR-4656, hsa-miR-98-3p, hsa-miR-548ak, hsa-miR-3689b-3p, hsa-miR-548am-5p, hsa-let-7f-5p, hsa-miR-378g, hsa-miR-145-5p,
hsa-miR-4688, hsa-miR-124-3p, hsa-miR-215-5p, hsa-miR-4736, hsa-miR-4478, hsa-miR-6770-5p, hsa-miR-548ah-5p, hsa-let-7f-1-3p, hsa-miR-5739, hsa-miR-4787-5p, hsa-miR-503-5p, hsa-miR-4768-5p, hsa-miR-6842-5p, hsa-miR-7110-3p, hsa-miR-199b-5p, hsa-miR-7114-5p, hsa-miR-5685, hsa-miR-6840-3p, hsa-miR-548au-5p, hsa-miR-6081, hsa-miR-4741, hsa-miR-98-5p, hsa-miR-1-3p, hsa-miR-548a-5p, hsa-miR-6833-3p,
hsa-miR-1249-5p, hsa-miR-9500, hsa-miR-3942-3p, hsa-miR-127-5p, hsa-miR-5591-5p, hsa-miR-1257, hsa-miR-4800-5p, hsa-miR-875-3p, hsa-miR-520h, hsa-miR-7106-5p, hsa-miR-361-3p, hsa-miR-4433b-3p, hsa-miR-4430, hsa-miR-631, hsa-miR-1233-3p, hsa-miR-4458, hsa-miR-202-3p, hsa-miR-6813-5p, hsa-miR-1301-3p, hsa-miR-4455, hsa-miR-765, hsa-miR-1260b, hsa-miR-5580-3p, hsa-miR-144-5p, hsa-miR-4324,
hsa-miR-6726-5p, hsa-miR-520g-3p, hsa-miR-6873-3p, hsa-miR-4467, hsa-miR-320a-3p, hsa-miR-199b-3p, hsa-miR-6770-3p, hsa-miR-412-3p, hsa-miR-548as-5p, hsa-miR-532-3p, hsa-miR-3652, hsa-miR-6804-5p, hsa-miR-130a-3p, hsa-miR-4457, hsa-miR-6515-5p, hsa-miR-6884-5p, hsa-miR-877-3p, hsa-miR-4257, hsa-miR-744-5p, hsa-miR-4500, hsa-miR-4468, hsa-miR-92b-3p, hsa-miR-4516, hsa-miR-548ap-5p, hsa-miR-3192-5p,
hsa-miR-5196-5p, hsa-miR-24-3p, hsa-miR-488-3p, hsa-miR-29c-3p, hsa-miR-6824-5p, hsa-miR-4501, hsa-miR-2278, hsa-miR-20b-3p, hsa-miR-6808-5p, hsa-miR-18a-3p, hsa-miR-605-3p, hsa-miR-122-5p, hsa-miR-612, hsa-miR-548ay-5p, hsa-miR-5579-5p, hsa-miR-7154-3p, hsa-miR-493-5p, hsa-miR-3661, hsa-miR-4763-3p, hsa-miR-3187-5p, hsa-miR-1253, hsa-miR-128-3p, hsa-miR-6842-3p, hsa-miR-6132, hsa-miR-7162-5p,
hsa-miR-510-3p, hsa-miR-762, hsa-miR-6891-5p, hsa-miR-6788-5p, hsa-miR-185-5p, hsa-miR-1236-3p, hsa-miR-4498, hsa-miR-29a-3p, hsa-miR-3120-5p, hsa-miR-6721-5p, hsa-miR-524-5p, hsa-miR-6722-3p, hsa-miR-6797-5p, hsa-miR-3122, hsa-miR-377-3p, hsa-miR-19b-3p, hsa-miR-6730-3p, hsa-miR-30c-2-3p, hsa-miR-548d-5p, hsa-miR-6883-5p, hsa-miR-4786-3p, hsa-miR-3929, hsa-miR-199a-3p, hsa-miR-6827-5p, hsa-miR-6752-5p,
hsa-miR-6794-5p, hsa-miR-2277-3p, hsa-miR-191-5p, hsa-miR-6809-3p, hsa-miR-223-5p, hsa-miR-125a-3p, hsa-miR-6090, hsa-let-7b-5p, hsa-miR-615-3p, hsa-miR-34a-5p, hsa-miR-3913-5p, hsa-miR-7110-5p, hsa-miR-4779, hsa-miR-381-3p, hsa-miR-2276-5p, hsa-miR-3173-3p, hsa-miR-205-5p, hsa-miR-6878-5p, hsa-miR-1225-3p, hsa-miR-1224-3p, hsa-miR-1827, hsa-let-7e-5p, hsa-miR-6860
